microRNA set: KLC1
Species: Homo sapiens
Database: miEAA, NPInter mature

microRNAs (87):
hsa-miR-378b, hsa-miR-504-5p, hsa-miR-1303, hsa-miR-20b-3p, hsa-miR-769-3p, hsa-miR-195-3p, hsa-miR-670-5p, hsa-miR-4273, hsa-miR-3167, hsa-miR-93-3p, hsa-miR-103a-2-5p, hsa-miR-10a-3p, hsa-miR-6866-3p, hsa-miR-106a-3p, hsa-miR-374c-5p, hsa-miR-140-3p, hsa-miR-424-3p, hsa-miR-15b-3p, hsa-miR-876-5p, hsa-miR-365a-3p, hsa-miR-3120-3p, hsa-miR-514b-3p, hsa-miR-607, hsa-miR-526b-3p, hsa-miR-16-1-3p,
hsa-miR-191-3p, hsa-miR-582-3p, hsa-miR-497-3p, hsa-miR-384, hsa-miR-377-3p, hsa-miR-2114-3p, hsa-miR-211-3p, hsa-miR-1301-3p, hsa-miR-105-3p, hsa-miR-17-3p, hsa-miR-4312, hsa-miR-106b-3p, hsa-miR-20a-3p, hsa-miR-514a-3p, hsa-miR-1913, hsa-miR-513a-3p, hsa-miR-655-3p, hsa-miR-509-3p, hsa-miR-194-5p, hsa-miR-936, hsa-miR-422a, hsa-miR-544a, hsa-miR-378a-3p, hsa-miR-1205, hsa-miR-515-3p,
hsa-miR-759, hsa-miR-921, hsa-miR-15a-3p, hsa-miR-324-3p, hsa-miR-205-5p, hsa-miR-1200, hsa-miR-4303, hsa-miR-323b-3p, hsa-miR-204-3p, hsa-miR-570-3p, hsa-miR-519e-3p, hsa-miR-466, hsa-miR-34b-3p, hsa-miR-616-3p, hsa-miR-1539, hsa-miR-509-3-5p, hsa-miR-4323, hsa-miR-10b-3p, hsa-miR-378c, hsa-miR-1269a, hsa-miR-503-5p, hsa-miR-3681-3p, hsa-miR-545-3p, hsa-miR-1184, hsa-miR-501-3p,
hsa-miR-216a-3p, hsa-miR-144-3p, hsa-miR-3174, hsa-miR-1266-5p, hsa-miR-331-3p, hsa-miR-519d-3p, hsa-miR-3123, hsa-miR-615-3p, hsa-miR-646, hsa-miR-1244, hsa-miR-92a-1-5p, hsa-miR-411-3p
